# voltage-gated sodium channel activity

Organism: Mus musculus
Source: Gene Ontology annotations
Aspect: molecular function
Evidence codes: IBA biological aspect of ancestor; IDA direct assay; IEA electronic annotation; IMP mutant phenotype; ISO sequence orthology; ISS sequence or structural similarity; NAS non-traceable author statement

Enables the transmembrane transfer of a sodium ion by a voltage-gated channel. A voltage-gated channel is a channel whose open state is dependent on the voltage across the membrane in which it is embedded.

Genes annotated directly (19):
- Cacna1i (calcium channel, voltage-dependent, alpha 1I subunit): enables, IBA
- Scn9a (sodium channel, voltage-gated, type IX, alpha): enables, IEA; ISS; IBA; ISO
- Scn7a (sodium channel, voltage-gated, type VII, alpha): enables, IEA
- Scn5a (sodium channel, voltage-gated, type V, alpha): enables, IDA (part of sodium ion transmembrane transport; occurs in plasma membrane) PMID:32175648; IDA PMID:11834499; IEA; ISO
- Scn1a (sodium channel, voltage-gated, type I, alpha): enables, IMP (occurs in bipolar neuron; occurs in hippocampus) PMID:16921370; IMP (occurs in GABAergic neuron; occurs in hippocampus) PMID:16921370; IDA PMID:27281198; IEA; 2 more
- Nalcn (sodium leak channel, non-selective): enables, ISO
- Scn3a (sodium channel, voltage-gated, type III, alpha): enables, IEA; IBA; ISO
- Scn10a (sodium channel, voltage-gated, type X, alpha): enables, IDA PMID:16029194; IEA; ISO
- Pkd2 (polycystin 2, transient receptor potential cation channel): enables, IBA; IEA; ISO
- Scn2a (sodium channel, voltage-gated, type II, alpha): enables, IDA PMID:10827969; IMP PMID:10827969; IEA; IBA; 1 more
- Tmem43 (transmembrane protein 43): enables, ISO (part of sodium ion transport); IEA
- Scn11a (sodium channel, voltage-gated, type XI, alpha): enables, IDA PMID:16029194; IMP PMID:24036948; IEA; IBA; 1 more
- Scn8a (sodium channel, voltage-gated, type VIII, alpha): enables, NAS PMID:9828131; IEA; ISS; IBA; 1 more
- Scn2b (sodium channel, voltage-gated, type II, beta): enables, ISO; IEA
- Scn4a (sodium channel, voltage-gated, type IV, alpha): enables, IDA PMID:11834499; IEA; IBA; ISO
- Tpcn1 (two pore channel 1): enables, IDA PMID:24776928; IDA PMID:29562233; IEA; ISO
- Scn4b (sodium channel, type IV, beta): enables, IDA (occurs in cerebellar granule cell) PMID:20566860; IMP (occurs in cerebellar granule cell) PMID:20566860; IEA; ISO
- Cacna1g (calcium channel, voltage-dependent, T type, alpha 1G subunit): enables, IBA
- Cacna1h (calcium channel, voltage-dependent, T type, alpha 1H subunit): enables, IBA

Genes annotated directly: enables, IEA; ISO (4):
- Hcn3 (hyperpolarization-activated, cyclic nucleotide-gated K+ 3)
- Hcn1 (hyperpolarization activated cyclic nucleotide gated potassium channel 1)
- Hcn4 (hyperpolarization-activated, cyclic nucleotide-gated K+ 4)
- Hcn2 (hyperpolarization-activated, cyclic nucleotide-gated K+ 2)

Further genes annotated to more specific terms (1):
- Scn3b (sodium channel, voltage-gated, type III, beta)

Identifier: GO:0005248
Synonyms: voltage gated sodium channel activity; voltage-dependent sodium channel activity; voltage-gated sodium ion channel activity; voltage-sensitive sodium channel
Parent terms: is a sodium channel activity
Child terms with annotated genes: voltage-gated sodium channel activity involved in cardiac muscle cell action potential (5)
